Cerebral Calcification
Homo sapiens, Harmonizome dataset DisGeNET Gene-Phenotype Associations

The presence of calcium deposition within brain structures. (Human Phenotype Ontology, HP_0002514)

Link: https://www.disgenet.org/browser/0/1/0/C0270685
Set type: phenotype
Association: gene-phenotype associations curated from genetic association studies
Measurement: genetic association by data aggregation from genome-wide association and other genetic association studies

Genes (94):
- KRAS (KRas proto-oncogene, GTPase)
- OCLN (occludin)
- COL11A1 (collagen type XI alpha 1 chain)
- MT-CO1 (mitochondrially encoded cytochrome c oxidase I)
- PDGFRB (platelet derived growth factor receptor beta)
- MYO5A (myosin VA)
- MYMK (myomaker, myoblast fusion factor)
- MT-ND4 (mitochondrially encoded NADH dehydrogenase 4)
- PEX6 (peroxisomal biogenesis factor 6)
- PARN (poly(A)-specific ribonuclease)
- AMER1 (APC membrane recruitment protein 1)
- ERCC5 (ERCC excision repair 5, endonuclease)
- SLC26A2 (solute carrier family 26 member 2)
- SUCLA2 (succinate-CoA ligase ADP-forming subunit beta)
- ATP7A (ATPase copper transporting alpha)
- AIRE (autoimmune regulator)
- MT-ND6 (mitochondrially encoded NADH dehydrogenase 6)
- PTCH1 (patched 1)
- FAM20C (FAM20C golgi associated secretory pathway kinase)
- RNASEH2A (ribonuclease H2 subunit A)
- RNASEH2C (ribonuclease H2 subunit C)
- ERCC2 (ERCC excision repair 2, TFIIH core complex helicase subunit)
- SLC16A2 (solute carrier family 16 member 2)
- ATP1A2 (ATPase Na+/K+ transporting subunit alpha 2)
- WRAP53 (WD repeat containing antisense to TP53)
- RTEL1 (regulator of telomere elongation helicase 1)
- ADAR (adenosine deaminase RNA specific)
- ENPP1 (ectonucleotide pyrophosphatase/phosphodiesterase 1)
- USB1 (U6 snRNA biogenesis phosphodiesterase 1)
- FARSB (phenylalanyl-tRNA synthetase subunit beta)
- PDGFB (platelet derived growth factor subunit B)
- ABCC6 (ATP binding cassette subfamily C member 6)
- CTC1 (CST telomere replication complex component 1)
- MT-ND5 (mitochondrially encoded NADH dehydrogenase 5)
- SC5D (sterol-C5-desaturase)
- TYROBP (transmembrane immune signaling adaptor TYROBP)
- TINF2 (TERF1 interacting nuclear factor 2)
- PAH (phenylalanine hydroxylase)
- FGFR1 (fibroblast growth factor receptor 1)
- TREX1 (three prime repair exonuclease 1)
- COL2A1 (collagen type II alpha 1 chain)
- KRIT1 (KRIT1 ankyrin repeat containing)
- MT-CO3 (mitochondrially encoded cytochrome c oxidase III)
- USP18 (ubiquitin specific peptidase 18)
- ERCC6 (ERCC excision repair 6, chromatin remodeling factor)
- GJA1 (gap junction protein alpha 1)
- SLC20A2 (solute carrier family 20 member 2)
- BRAF (B-Raf proto-oncogene, serine/threonine kinase)
- PTCH2 (patched 2)
- GNAQ (G protein subunit alpha q)
- SMARCB1 (SWI/SNF related BAF chromatin remodeling complex subunit B1)
- TERT (telomerase reverse transcriptase)
- ECM1 (extracellular matrix protein 1)
- SNRPB (small nuclear ribonucleoprotein polypeptides B and B1)
- XPR1 (xenotropic and polytropic retrovirus receptor 1)
- CTNNB1 (catenin beta 1)
- TSC2 (TSC complex subunit 2)
- PSAT1 (phosphoserine aminotransferase 1)
- DKC1 (dyskerin pseudouridine synthase 1)
- DAG1 (dystroglycan 1)
- CTSC (cathepsin C)
- AP1S2 (adaptor related protein complex 1 subunit sigma 2)
- CYP27A1 (cytochrome P450 family 27 subfamily A member 1)
- MT-ND1 (mitochondrially encoded NADH dehydrogenase 1)
- IFNG (interferon gamma)
- PTH (parathyroid hormone)
- HRAS (HRas proto-oncogene, GTPase)
- CLCNKB (chloride voltage-gated channel Kb)
- TREM2 (triggering receptor expressed on myeloid cells 2)
- HLA-DQA1 (major histocompatibility complex, class II, DQ alpha 1)
- PHGDH (phosphoglycerate dehydrogenase)
- COLGALT1 (collagen beta(1-O)galactosyltransferase 1)
- HLA-DQB1 (major histocompatibility complex, class II, DQ beta 1)
- NRAS (NRAS proto-oncogene, GTPase)
- PEX1 (peroxisomal biogenesis factor 1)
- RNASEH2B (ribonuclease H2 subunit B)
- SUFU (SUFU negative regulator of hedgehog signaling)
- SLC46A1 (solute carrier family 46 member 1)
- TSC1 (TSC complex subunit 1)
- APP (amyloid beta precursor protein)
- IFIH1 (interferon induced with helicase C domain 1)
- SLC29A3 (solute carrier family 29 member 3)
- CA2 (carbonic anhydrase 2)
- ACD (ACD shelterin complex subunit and telomerase recruitment factor)
- NOP10 (NOP10 ribonucleoprotein)
- MGP (matrix Gla protein)
- QDPR (quinoid dihydropteridine reductase)
- MYORG (myogenesis regulating glycosidase)
- SAMHD1 (SAM and HD domain containing deoxynucleoside triphosphate triphosphohydrolase 1)
- GCM2 (GCM transcription factor 2)
- ERCC1 (ERCC excision repair 1, endonuclease non-catalytic subunit)
- NHP2 (NHP2 ribonucleoprotein)
- SLC12A3 (solute carrier family 12 member 3)
- MT-CO2 (mitochondrially encoded cytochrome c oxidase II)
